NTRK1 (neurotrophic receptor tyrosine kinase 1)
Homo sapiens, KEA3, ARCHS4.coexp library

Content: genes co-expressed with the kinase across public RNA-seq samples

Co-expressed genes (300):
VPS36, TRDC, CASP3, RYR3, RUNDC3B, TAL1, HOXB4, BEGAIN, RRM2P2, BTK, PKNOX1, KLF1, PHEX, EFNA2, MYB, ABCB10P4, PI4KAP2, LRFN1, SPTLC1P3, MTHFR, SSX2, IGFBPL1, GABRE, UBAC1, RGR,
RCOR2, VENTXP3, FBXL2, CDH26, LYL1, PIM1, SPN, OR2AT2P, SRRM4, STAG3L3, MAGED4, PTENP1, ARL2BPP7, GATA1, NUP98, ASIC1, PRAME, CAMKV, JPT1, P2RX3, ASIC4, DGKA, GUCY2GP, FAM27D1, P2RX1,
NHLH1, MAGEB1, DRD2, INA, TFAP4, UNC5B, ANKLE1, SPATA2P1, ELAVL4, CBX3P9, LY6G6E, RNF24, GABRB2, ABO, YIF1B, NBAS, PHOX2A, TPSAB1, TNFRSF13C, FADS1, SSX13P, STRA6, NMRK1, TPSP2, NTN3,
CDC45, UGT1A7, TFR2, CELF3, SHD, GCSAML, NAA11, HNRNPA3P1, MAPK10, LHFPL5, TLCD3B, CPXM1, GTPBP2, KEL, TLX2, PRPH, NUP214, THSD7B, SCAP, HBBP1, DPF1, TRGC1, UNC13D, RPS6KL1, MS4A3,
SSX2B, LIN28AP1, HDC, HAND2, RHOXF2, SLC10A4, BASP1P1, MARCHF11, ARL4D, TUBB3, REM2, GLP1R, ACSM3, GPC2, RPL23AP47, LDB1, HPGDS, NREP, SLC6A18, KIF26A, FAF2P1, FAM178B, DCAKD, NRBP1, ADRB3,
DISP3, CNTN2, FAM180B, SUPT7L, ZNF512, GPRIN1, SSX5, BAG6, RD3, KCNH2, BCL7A, GATA2, ST8SIA6, TUBB2B, LRRC74B, HOXB9, MAN2A2, ZNF496, HMGA1P3, ANK1, DCC, NR2E1, SMCO4, SSX7, BEST1,
SYTL4, SLC18A2, PPIL2, BMF, DBN1, GPX6, SAMD14, MYCN, MPP1, PRKACG, GAGE2E, KASH5, FAM117A, LHX8, GRM2, ALK, PHF19, MAGED4B, GAGE1, VWDE, FTH1P10, MSH5, SAGE1, WASH5P, ALDH1A2,
MTCYBP13, USP9YP1, DGKB, HK1, FTH1P23, CDK15, MDGA1, RHAG, TRDV2, ICAM4, ZNF426, NKX2-1, NOL4L, NLK, PEX12P1, MARCHF3, USP20, RPL23AP35, KRTAP10-10, HERC2P3, CPED1, SARM1, SACK1F, YDJC, AMPD3,
RPF2P2, CIZ1, NEUROG1, PCBP4, CCN5, MED24, SSX1, MACC1, SYT5, SH2D2A, SHISAL2A, TH, GTSF1, MLLT11, EBF3, THAP12P9, FAR2P4, CMIP, MDGA2, CBFA2T3, INSRR, DPYSL4, SSX3, FOXI2, PIRT,
CHRNA3, HSH2D, SLC6A2, NARF, TMEFF2, HBG2, SSU72, SYT2, NMNAT2, TUBA1A, ACCS, KLF2P4, TRAV28, STAT5A, DKKL1P1, GAL, SEPTIN6, MAB21L2, XKR7, SLC39A3, SPATA6, GFRA2, FAM169BP, TPSD1, TXNL1P1,
NLRP11, ABCD1P5, TAC4, CEP44, HIC2, OR51B4, FGF6, DHH, NMU, PTPRVP, KCNK10, PPP1R1C, MTCL3, TECTB, PRG2, PTPN7, ZNF595, XKR3, CTCFL, SLC22A11, RET, NFE2, CRMP1, TREML2, ARVCF,
DRC5, EXOC3L4, PHOX2B, CLC, HBE1, GPM6BP3, CNRIP1, IL9R, FAM27E2, TMEM169, SSMEM1, PRDM6, DPYSL5, ITGA2B, ADAMTS14, OR2A4, ESRRB, MS4A2, KRT3, OR10J3, CHRNB2, PKLR, OR5BL1P, TAGLN3, KLHL32
